Organism: Homo sapiens
Source: miEAA, GO Annotations indirect mature

microRNAs (9):
hsa-miR-221-3p, hsa-miR-195-5p, hsa-miR-10a-5p, hsa-miR-129-5p, hsa-miR-16-5p, hsa-miR-21-5p, hsa-miR-101-3p, hsa-miR-130b-3p, hsa-miR-374a-5p

microRNA set: negative regulation of long-term synaptic depression (GO:1900453)
